Organism: Homo sapiens
Source: Enrichr library ARCHS4 TFs Coexp
Set type: genes whose expression correlates most with the named gene across public RNA-seq samples
Resource: http://amp.pharm.mssm.edu/archs4

Genes (299):
AC012454.4, AC016712.1, AC027612.3, AC073065.3, AC110926.4, AC111200.2, ADAMTS4, ADGRD2, AGO3, AKAP10, AL161905.1, AL354828.2, AL590235.1, ALG10B, ALKBH6, ANAPC1P1, AP1S3, AP4S1, APOOL, ARHGAP11A, ARMC10, ATP1A4, BCAS4, BNIP3P28, C15orf40,
C17orf75, C1orf167, C2CD3, C2orf81, C2orf92, C4orf36, C5AR2, CA5A, CATIP, CATSPER2, CCDC122, CCT6B, CDKL5, CEACAM22P, CENPK, CENPV, CEP152, CEP89, CFAP74, CFAP97D1, CH17-125A10.1, CH507-42P11.1, CHST12, CMB9-22P13.1, CNKSR3,
COL28A1, COX18, COX6B2, COX6C, CPT1C, CRPPA, CSF2RA, CSKMT, CTC-281F24.3, CTC-543D15.1, CTD-2521M24.4, CYB5R5, CYP4F8, CYSLTR1, DDX50P1, DGCR5, DHODH, DISP2, DMAC2L, DMC1, DNAJC22, DPY19L4, EFCAB11, EIF3LP2, EPB41L4A,
ERP29P1, EXOSC2, FAAP24, FAM153CP, FAM177A1, FAM186A, FAM221A, FANCD2, FBXL18, FBXL20, FBXO48, FFAR4, FKRP, FLT3LG, FOXL2NB, FTO, GABPB2, GEMIN6, GFM1, GOSR1, GPR157, GPR82, GTF2H2, GTF2IRD2, HAGH,
HAP1, HCAR1, HDIP1, HELB, HERC2P4, HERC2P5, HERC2P8, HES2, HINFP, HMGB1P39, HNRNPA1P54, HYKK, ICA1L, IFT22, ING1, INGX, INKA2, INSC, INSYN1, ITGAE, IZUMO2, KB-1980E6.2, KCNG4, KCNH6, KCTD19,
KIF6, KIN, KIR3DX1, KRTAP9-6, LA16C-431H6.6, LAMB4, LCN15, LCTL, LINC02210, LRRC34, LRRC57, LRRC74B, LRTM1, LRTOMT, LUZP1, LY75, LYPD5, LYRM4, MARVELD3, MCF2L2, MDM4, MED18, MGC2752, MISO1, MITD1,
MOGAT3, MOK, MPLKIP, MPV17L, MRLN, MRPS17P1, MTND4P30, MYCBPAP, NDC80, NIFKP4, NMNAT1, NPFFR1, NUGGC, OAZ3, ODAPH, OLA1P2, OPA3, OPHN1, OR7D2, OR7E94P, ORC4, ORC6, PCBD2, PCDHB7, PCDHGA5,
PCDHGA6, PDCD6IPP2, PDCL, PDE4C, PEX26, PGBD4, PKD1L2, POGLUT3, PPP5D1P, PRORSD1P, PRSS27, PSPN, RAD52, RAX2, RHBDL2, RHBG, RNF222, RP1-296G17.3, RP1-302G2.5, RP1-34L19.1, RP11-1021N1.1, RP11-124L9.6, RP11-128B16.5, RP11-1348G14.1, RP11-153I24.5,
RP11-15G8.1, RP11-229P13.2, RP11-270M14.1, RP11-286N22.8, RP11-2I17.1, RP11-307A17.2, RP11-339B9.1, RP11-382D8.5, RP11-455G16.1, RP11-480I12.9, RP11-484L7.2, RP11-586D19.1, RP11-77H9.1, RP11-804M7.1, RP11-809N15.3, RP13-130D24.1, RP5-1000K24.2, RP5-994D16.11, RPS6KA5, SAXO5, SCIMP, SENP7, SENP8, SERF1A, SGK3,
SHE, SLC25A16, SLC25A53, SLC26A8, SLC30A3, SLC35B1, SLC35E3, SLC4A5, SLC51A, SLC60A2, SLC9A4, SLCO5A1, SLITRK5, SPACA6, SPACA7, SPC25, SPIRE2, SPRYD4, SPRYD7, SSU72, ST6GALNAC6, STEEP1, SULT1C2, SUPT7L, SUZ12P1,
SYCE2, TBXA2R, TCEANC2, TCF23, TERF1P5, TJAP1, TLCD2, TMEM116, TMEM192, TMEM212, TMEM213, TMEM266, TMX2-CTNND1, TRAPPC13P1, TRIM5, TRIM73, TRMT9B, TSLIG3C, U2AF1, USHBP1, WFDC1, YIPF4, YWHAQP5, ZBTB25, ZBTB8A,
ZBTB8B, ZCCHC8, ZKSCAN3, ZNF225, ZNF26, ZNF283, ZNF445, ZNF506, ZNF554, ZNF556, ZNF557, ZNF583, ZNF665, ZNF70, ZNF713, ZNF716, ZNF765, ZNF788P, ZNF793, ZNF8, ZNF844, ZNF891, ZNF969P, ZNF99

Set: ZNF490 human tf ARCHS4 coexpression
